Organism: Homo sapiens
Source: Harmonizome dataset GO Biological Process Annotations 2023
Set type: biological process
Association: gene-biological process associations from curated gene annotations
Measurement: association by literature curation

Genes (14):
- AP1G1 (adaptor related protein complex 1 subunit gamma 1)
- CD177 (CD177 molecule)
- F2RL1 (F2R like trypsin receptor 1)
- FGR (FGR proto-oncogene, Src family tyrosine kinase)
- GAB2 (GRB2 associated binding protein 2)
- HLA-F (major histocompatibility complex, class I, F)
- IL4 (interleukin 4)
- ITGAM (integrin subunit alpha M)
- ITGB2 (integrin subunit beta 2)
- KLRC2 (killer cell lectin like receptor C2)
- LAMP1 (lysosome associated membrane protein 1)
- SPHK2 (sphingosine kinase 2)
- STX4 (syntaxin 4)
- SYK (spleen associated tyrosine kinase)

Gene list: positive regulation of leukocyte degranulation
Any process that activates or increases the frequency, rate or extent of leukocyte degranulation. (Gene Ontology, GO_0043302)
Link: http://amigo.geneontology.org/amigo/term/GO_0043302
